Organism: Macaca mulatta
Source: Gene Ontology annotations
Aspect: biological process
Evidence codes: IBA biological aspect of ancestor; IEA electronic annotation

Genes annotated directly (5):
- CCN3 (cellular communication network factor 3): involved in, IEA
- IQGAP1 (IQ motif containing GTPase activating protein 1): involved in, IBA
- PLEC (plectin): involved in, IEA
- PML (PML nuclear body scaffold): involved in, IEA
- TNS1 (tensin 1): involved in, IBA

GO term: fibroblast migration
Cell migration that is accomplished by extension and retraction of a fibroblast pseudopodium. A fibroblast is a connective tissue cell which secretes an extracellular matrix rich in collagen and other macromolecules.
Identifier: GO:0010761
Synonyms: fibroblast cell migration
Parent terms: is a ameboidal-type cell migration
